# calcineurin-NFAT signaling cascade

Organism: Xenopus tropicalis
Source: Gene Ontology annotations
Aspect: biological process
Evidence codes: IBA biological aspect of ancestor

Any intracellular signal transduction in which the signal is passed on within the cell by activation of a member of the NFAT protein family as a consequence of NFAT dephosphorylation by Ca(2+)-activated calcineurin. The cascade begins with calcium-dependent activation of the phosphatase calcineurin. Calcineurin dephosphorylates multiple phosphoserine residues on NFAT, resulting in the translocation of NFAT to the nucleus. The cascade ends with regulation of transcription by NFAT. The calcineurin-NFAT cascade lies downstream of many cell surface receptors, including G protein-coupled receptors (GPCRs) and receptor tyrosine kinases (RTKs) that signal to mobilize calcium ions (Ca2+).

Genes annotated directly: involved in, IBA (5):
- nfat5 (nuclear factor of activated T cells 5)
- nfatc2 (nuclear factor of activated T cells 2)
- nfatc3 (nuclear factor of activated T cells 3)
- nfatc4 (nuclear factor of activated T cells 4)
- ppp3ca (protein phosphatase 3, catalytic subunit, alpha isozyme)

Identifier: GO:0033173
Parent terms: is a calcineurin-mediated signaling
